GO term: acrosomal vesicle exocytosis
Species: Bos taurus
Database: Gene Ontology annotations
Description: The calcium ion regulated exocytosis which results in fusion of the acrosomal vesicle with the plasma membrane of the sperm as part of the acrosome reaction.
Identifier: GO:0060478
Synonyms: acrosome exocytosis
Parent terms: is a calcium-ion regulated exocytosis; part of acrosome reaction
Aspect: biological process
Evidence codes: IBA biological aspect of ancestor; IEA electronic annotation

Genes annotated directly (3):
- EQTN (equatorin): involved in, IEA; IBA
- RAB3A (RAB3A, member RAS oncogene family): involved in, IBA
- RIMS1 (regulating synaptic membrane exocytosis 1): involved in, IEA
